# FOXL1 (forkhead box L1)

Organism: Homo sapiens
Source: ChEA3 tissue library, hematopoietic
Content: genes co-expressed with the factor in samples of this tissue

Co-expressed genes (300):
CAV1 SEMA3F ERRFI1 AC005077.14 RUNX1T1 CNOT12 NFE2L1 LTBP2 ACTL8 GPC1 GNG12 FN1 WNT5B SIX2 EFEMP1 NALF2 POU3F3 NBL1 SERPINE1 FHOD3 ISLR CEP170B SERPINE2 HOXC10 AHNAK2
MRGPRF CLIC4 MRC2 THY1 PACSIN3 MEDAG CLSTN1 FBN1 GLIS2 IGFBP6 COL1A2 HRCT1 SLC1A1 NDST1 SNX7 IRX2-DT TGFBI FSTL1 COPZ2 RPS6KA2 VEGFC PERP LOX ITGB1 EGFR
PCDHGA12 SH3PXD2B MFGE8 CD248 MYO1B RGMB HSPB6 HTRA1 AMOTL2 LAMC1 NIBAN2 EFEMP2 FKBP10 NACC1 SH2D5 B3GNT9 CAVIN1 TPM4 FSCN1 ISY1-RAB43 GAS6 NT5E CCDC80 CRLF1 RCN3
CCN4 PEA15 MRPL49P2 DKK3 TIMP2 FNDC4 PLAU KRT33B STC2 PODXL2 CLMP SGCD VASN CEMIP TMEM171 NPW ARHGDIA COL1A1 YKT6 MEIS3P1 ARMCX2 TNFRSF12A SPARC CHPF SPSB1
MXRA8 KRTAP2-3 SNAI2 KRT34 SCARA3 IGFBP3 TRNP1 ITGB5 BDKRB2 KCNMA1 SPOCK1 CCN1 SLC8A2 IFNWP19 ATP2A2 COXFA4L2 SERPINH1 LOXL4 APP PCDHGA4 PALM2AKAP2 ALDH1A3 EPAS1 LOXL1 PPP1R3C
SLC39A14 TPM2 COL5A1 SEPTIN10 CCDC89 EPHA2 POU4F1 COL16A1 PLCG1 KDELR2 MYOF LPAR1 DDR2 ADRA2C HSPG2 FOXD1 ADGRF4 BCL9L FAP TBX15 HSPB7 SEC61A1 CCN2 KIRREL1 DBN1
COL5A2 SHC1 ADAMTS1 NXPH4 KLRG2 MET ADAMTS12 ADAMTSL1 MMP14 PDLIM4 COL6A1 ITGBL1 PCDHGC5 LRRC14B TMEM47 ITGA3 LOXL2 ADAM12 SDC4 NTN4 RPTOR SBK2 COL3A1 SBSN MSGN1
LRRC59 SYT7 COX8C YWHAG ADAMTS5 PXDN GLI3 FJX1 PCBP4 MAP4 FIBIN LAMA3 PDGFRB PPIC DLL3 ITGA6 HAS3 CD81 RAPH1 LURAP1L KRT7 CD151 ZBTB45P2 BGN TSPAN4
SAA1 MYO18B RHOD AC008522.1 ITPR3 ADGRB1 LSS PLAT KRT19 HMGCS1 PLXNA1 ERF EVA1A SEMA3C PTHLH E2F6P4 ITGB4 DSP DHCR24 HSPB8 ZBTB47 SOX9 ZNF608 TUBB6 CALD1
ABI3BP SYDE1 RFLNA PKP1 PERM1 KRT14 FASN RP11-73M18.2 CAVIN3 HEG1 MMP2 PCDH18 LDHA JUP ANTXR1 CA12 LAMB3 KRT6A PKM KRT5 CLDN1 DYNLL2 NTM LSM14B TMIE
PAMR1 PLOD1 PCOLCE KRT17 AC234582.1 LAMC2 C8orf48 AP1S1 EIF4G1 CCND1 KRT6B KRTAP1-5 TENT5B DAG1 SIPA1L2 ICMT FAT1 SENP3 TWIST2 HYAL2 PPL CDH11 AC004231.7 MTND6P6 IPO7
ANXA2 LAMA2 SNPH OSMR FAM3C2P ENG XG EXT1 CHSY3 CTC-281F24.5 PFN2 S100A14 HSPB1 CYB5R3 TBC1D16 ADAMTS7 SBK3 HDLBP SLC39A7 GJB3 COL4A2 CRABP2 RAB23 COL12A1 TUBB
